Organism: Homo sapiens
Source: miEAA, miRTarBase mature

microRNAs (2):
hsa-miR-192-5p, hsa-miR-215-5p

microRNA set: WDR47
